# CCNL2

Organism: Homo sapiens
Source: miEAA, NPInter mature

microRNAs (64):
hsa-miR-3184-5p, hsa-miR-16-1-3p, hsa-miR-149-3p, hsa-miR-151b, hsa-miR-3666, hsa-miR-127-5p, hsa-miR-217-5p, hsa-miR-330-3p, hsa-miR-141-3p, hsa-miR-486-3p, hsa-miR-568, hsa-miR-3127-5p, hsa-miR-26b-3p, hsa-miR-765, hsa-miR-4328, hsa-miR-210-3p, hsa-miR-875-3p, hsa-miR-200a-3p, hsa-miR-182-3p, hsa-miR-665, hsa-miR-6504-3p, hsa-miR-643, hsa-miR-380-3p, hsa-miR-3064-3p, hsa-miR-139-3p,
hsa-miR-326, hsa-miR-3149, hsa-miR-154-3p, hsa-miR-23c, hsa-miR-216a-3p, hsa-miR-485-3p, hsa-miR-6807-3p, hsa-miR-423-3p, hsa-miR-587, hsa-miR-140-3p, hsa-miR-224-5p, hsa-miR-181a-3p, hsa-miR-212-5p, hsa-miR-4293, hsa-miR-384, hsa-miR-586, hsa-miR-493-3p, hsa-miR-6884-5p, hsa-miR-3159, hsa-miR-370-3p, hsa-miR-532-3p, hsa-miR-487a-3p, hsa-miR-494-3p, hsa-miR-2054, hsa-miR-589-3p,
hsa-miR-3123, hsa-miR-4306, hsa-miR-6835-3p, hsa-miR-935, hsa-miR-151a-3p, hsa-miR-596, hsa-miR-186-3p, hsa-miR-1251-5p, hsa-miR-185-3p, hsa-miR-302a-3p, hsa-miR-618, hsa-miR-5590-3p, hsa-miR-31-5p, hsa-miR-130a-3p
